Curated Gene Ontology annotations of one organism
Evidence codes: ISS sequence or structural similarity

mitochondrial inner membrane (cellular component, GO:0005743)
- MT-CYB (Cytochrome b): located in, ISS

Organism: Tayassu pecari
